Set: negative regulation of ERBB signaling pathway (GO:1901185)
Species: Caenorhabditis elegans
Database: WormEnrichr library GO Biological Process GeneRIF Predicted zscore
Set type: genes predicted for the term from their co-expression with genes already linked to it

Genes (200):
apc-17, cdh-4, H05C05.1, chd-7, mep-1, zoo-1, hrpr-1, attf-3, sax-2, sma-1, dpy-21, Y75B8A.19, emc-1, chd-3, coh-1, ssl-1, mig-38, pqn-65, gei-4, F25B4.3, lin-38, Y60A3A.11, sur-2, rga-4, efn-4,
mtm-5, rig-4, rhgf-3, magu-1, bltp-2, sam-10, tftc-1, Y32H12A.8, hpo-11, pezo-1, mask-1, taf-1, syd-2, vab-10, zfp-1, eel-1, let-526, cnt-2, rbc-1, vps-50, F46H5.4, citk-1, lrk-1, soap-1, math-33,
let-711, F39C12.1, pis-1, npp-3, nurf-1, vgln-1, tcer-1, hecd-1, gck-4, vab-1, cnk-1, lam-2, lam-1, vps-11, ama-1, smc-4, sftb-1, M03C11.3, din-1, npp-21, larp-1, emb-4, uso-1, dpy-22, ntl-4,
C06B8.7, daf-2, sea-2, mel-28, wdfy-3, Y59C2A.2, pqn-87, mtm-10, lin-13, crb-1, pop-1, prp-8, spc-1, rme-8, adr-1, cand-1, ubr-5, denn-4, par-4, dhhc-8, scc-2, sma-9, hrpu-2, pcf-11, lrp-2,
hsp-3, ppm-1.D, Y48G1C.8, smrd-1, ten-1, wve-1, vps-15, pqn-80, pqn-41, set-16, picd-1, rbc-2, spt-5, cmtr-1, sel-2, unc-70, Y92H12BM.1, arid-1, let-363, afd-1, hmp-1, tat-5, gei-8, cam-1, tol-1,
myrf-2, R06F6.8, fbn-1, lpd-3, src-1, let-765, swsn-7, smc-3, uggt-1, emb-5, tmem-131, wnk-1, mrck-1, atg-2, gex-2, unc-33, npp-7, smk-1, sax-7, mtm-3, atm-1, hcp-1, cip-2A, vps-13D, trr-1,
depd-5, T28C6.7, top-2, sfa-1, pqn-15, cogc-1, ebax-1, pqn-20, fzr-1, Y71G12B.13, hmr-1, scc-3, gex-3, egl-27, plx-1, T24B8.7, hex-3, taf-6.2, lin-36, Y92H12A.5, lst-6, phkg-1, Y50D7A.8, swsn-4, pat-3,
hrpu-1, copb-2, dpy-28, dip-2, sdc-3, Y79H2A.3, cbp-1, fhip-1, tsct-2, sptf-3, dcp-66, unc-40, pole-1, epg-5, tlk-1, F54B3.1, F55F10.1, pad-1, Y75B8A.6, lin-49, chc-1, epi-1, let-418, ttc-7, snrp-200
